# 2-(4-benzylpiperazino)-1,3-benzothiazole

Organism: Homo sapiens
Source: DSigDB
Evidence: ChEMBL activity

Targets (3):
- RAB9A (RAB9A, member RAS oncogene family): Potency 707.9 nM
- ATAD5 (ATPase family AAA domain containing 5): Potency 9196.2 nM
- NPC1 (NPC intracellular cholesterol transporter 1): Potency 1412.5 nM
